TG(14:1(9Z)/20:5(5Z,8Z,11Z,14Z,17Z)/24:1(15Z))
Homo sapiens, Harmonizome dataset HMDB Metabolites of Enzymes

Link: http://www.hmdb.ca/metabolites/HMDB48329
Set type: metabolite
Association: protein-metabolite associations by manual literature curation
Measurement: association by literature curation

Genes (34):
- APOE (apolipoprotein E)
- CPT1B (carnitine palmitoyltransferase 1B)
- MOGAT2 (monoacylglycerol O-acyltransferase 2)
- LIPF (lipase F, gastric type)
- CPT1A (carnitine palmitoyltransferase 1A)
- LPL (lipoprotein lipase)
- PNPLA4 (patatin like domain 4, phospholipase and triacylglycerol lipase)
- SLC27A1 (solute carrier family 27 member 1)
- PNLIPRP2 (pancreatic lipase related protein 2 (gene/pseudogene))
- MOGAT1 (monoacylglycerol O-acyltransferase 1)
- CES1 (carboxylesterase 1)
- PNLIP (pancreatic lipase)
- CETP (cholesteryl ester transfer protein)
- P4HB (prolyl 4-hydroxylase subunit beta)
- LIPC (lipase C, hepatic type)
- MTTP (microsomal triglyceride transfer protein)
- LIPA (lipase A, lysosomal acid type)
- PNLIPRP1 (pancreatic lipase related protein 1)
- DGAT1 (diacylglycerol O-acyltransferase 1)
- MOGAT3 (monoacylglycerol O-acyltransferase 3)
- PLB1 (phospholipase B1)
- MGLL (monoglyceride lipase)
- APOB (apolipoprotein B)
- PNPLA3 (patatin like domain 3, 1-acylglycerol-3-phosphate O-acyltransferase)
- LIPG (lipase G, endothelial type)
- LIPE (lipase E, hormone sensitive type)
- APOC3 (apolipoprotein C3)
- DGAT2 (diacylglycerol O-acyltransferase 2)
- APOA1 (apolipoprotein A1)
- CPT2 (carnitine palmitoyltransferase 2)
- APOA5 (apolipoprotein A5)
- APOA4 (apolipoprotein A4)
- CD36 (CD36 molecule (CD36 blood group))
- CEL (carboxyl ester lipase)
